PMC6664870-Table 1.XLSX-Up-Unnamed 0
Homo sapiens, Enrichr library Rummagene signatures

Study: PMC6664870
Set type: gene sets mined from supplementary tables of open-access papers
Resource: https://rummagene.com/

Labelled up (56):
HBEGF, USP31, PDE2A, ALPL, ICOSLG, CENPI, IL20RB, AKR7L, CAMK2N1, HELB, BLZF1, IKZF4, SAMD4A, MAN1B1, GIPR, TCF15, PLAUR, CLDN12, LANCL3, TOR1AIP2, MYH3, GBX2, RPL28, IRAK2, DUSP5,
SECISBP2L, RAC2, POLR3G, SLF2, PPP3R1, UTP11, PMPCA, GPS2, NECAP1, KRTAP12-3, KRTAP12-2, SYNE4, SEPSECS, MED23, AKR7A3, RASSF2, PHLDA2, ARHGEF15, FOS, PIGL, SMTN, TNRC6C, SYNPO, CYCS, AKR7A2,
XPNPEP3, MFSD2A, ARID3B, NAF1, TRIM11, CD68
